Organism: Mus musculus
Source: MSigDB 2026.2.Mm, Mammalian Phenotype Ontology

Members (18):
Ascl1, Dbx1, Evx1, Fuz, Gli2, Hhat, Ift122, Intu, Mbd4, Neurog2, Nkx6-1, Olig2, Pak4, Pax6, Rnf220, Shh, Vsx2, Zc4h2

Gene set: MP_ABNORMAL_VENTRAL_INTERNEURON_MORPHOLOGY
any structural anomaly spinal cord interneurons that arise from the ventral pool of progenitor cells, are mostly found in the ventral cord and are grossly associated with motor function
Exact source: MP:0021101
